Gene set: tcf7
Species: Homo sapiens
Database: Harmonizome dataset GeneRIF Biological Term Annotations
Description: transcription factor 7 (T-cell specific, HMG-box). The protein encoded by this gene is a transcriptional activator that plays an important role in lymphocyte differentiation. This gene is expressed predominantly in T-cells. The encoded protein can bind an enhancer element and activate the CD3E gene, and it also may repress the CTNNB1 and TCF7L2 genes through a feedback mechanism. Several transcript variants encoding different isoforms have been found for this gene. [provided by RefSeq, Oct 2011] (NCBI Entrez Gene Database, 6932)
Set type: biological term
Association: gene-biological term associations from literature-supported statements describing functions of genes
Measurement: association by literature curation

Genes (2):
TCF7, TERT
